GO term: mRNA (adenine-N1-)-methyltransferase activity
Species: Gallus gallus
Database: Gene Ontology annotations
Description: Catalysis of the reaction: S-adenosyl-L-methionine + adenine in mRNA = S-adenosyl-L-homocysteine + N(1)-methyladenine in mRNA.
Identifier: GO:0061953
Parent terms: is a mRNA methyltransferase activity
Aspect: molecular function
Evidence codes: IEA electronic annotation

Genes annotated directly (2):
- TRMT61B (tRNA methyltransferase 61B): enables, IEA
- TRMT61A (tRNA methyltransferase 61A): enables, IEA
